# all-trans-decaprenyl-diphosphate synthase activity

Organism: Schizosaccharomyces pombe
Source: Gene Ontology annotations
Aspect: molecular function
Evidence codes: IDA direct assay; IEA electronic annotation; IMP mutant phenotype

Catalysis of the reaction: 7 isopentenyl diphosphate + (2E,6E)-farnesyl diphosphate = all-trans-decaprenyl diphosphate + 7 diphosphate.

Genes annotated directly (2):
- dps1 (decaprenyl diphosphate synthase subunit Dps1): enables, IMP PMID:9133618; IEA
- dlp1 (decaprenyl diphosphate synthase subunit 2 Dlp1): contributes to, IDA (part of isoprenoid biosynthetic process) PMID:14519123 | enables, IEA

Complexes and other annotated entities (1):
- Decaprenyl diphosphate synthase complex: enables, IDA PMID:14519123

Identifier: GO:0097269
Synonyms: (2E,6E)-farnesyl-diphosphate:isopentenyl-diphosphate farnesyltranstransferase activity; 2-trans,6-trans-farnesyl diphosphate activity
Parent terms: is a prenyl diphosphate synthase activity
